Compound: PD001242
Species: Homo sapiens
Database: Probes & Drugs

Targets (4):
- FBXO3 (F-box protein 3): biochemical pActivity 4.8
- ADORA2A (adenosine A2a receptor): biochemical pActivity 4.23
- ADORA1 (adenosine A1 receptor): biochemical pActivity 4.46
- ADORA2B (adenosine A2b receptor): biochemical pActivity 4.23
